Organism: Saccharomyces cerevisiae S288C
Source: Alliance of Genome Resources disease annotations
Evidence codes: IEA electronic annotation

Associated genes (1):
- AGC1 (citrin): implicated via orthology, IEA based on SLC25A12 (Hsa), Slc25a12 (Mmu)

Disease: developmental and epileptic encephalopathy 39
A developmental and epileptic encephalopathy characterized by global developmental delay apparent in early infancy, early-onset seizures, hypotonia, poor motor function, and hypomyelination in the brain that has material basis in mutation in the SLC25A12 gene on chromosome 2q31.
Identifier: DOID:0080349
Synonyms: AGC1 deficiency; aspartate-glutamate carrier 1 deficiency; DEE39; early infantile epileptic encephalopathy 39; EIEE39; epileptic encephalopathy with global cerebral demyelination
Parent terms: is a early infantile epileptic encephalopathy; is a autosomal recessive disease; is a developmental and epileptic encephalopathy; is a mitochondrial metabolism disease; is a Hereditary Central Nervous System Demyelinating Diseases
